Gene set: TG(24:1(15Z)/22:5(4Z,7Z,10Z,13Z,16Z)/20:3n6)
Species: Homo sapiens
Database: Harmonizome dataset HMDB Metabolites of Enzymes
Link: http://www.hmdb.ca/metabolites/HMDB52273
Set type: metabolite
Association: protein-metabolite associations by manual literature curation
Measurement: association by literature curation

Genes (34):
- APOA1 (apolipoprotein A1)
- APOA4 (apolipoprotein A4)
- APOA5 (apolipoprotein A5)
- APOB (apolipoprotein B)
- APOC3 (apolipoprotein C3)
- APOE (apolipoprotein E)
- CD36 (CD36 molecule (CD36 blood group))
- CEL (carboxyl ester lipase)
- CES1 (carboxylesterase 1)
- CETP (cholesteryl ester transfer protein)
- CPT1A (carnitine palmitoyltransferase 1A)
- CPT1B (carnitine palmitoyltransferase 1B)
- CPT2 (carnitine palmitoyltransferase 2)
- DGAT1 (diacylglycerol O-acyltransferase 1)
- DGAT2 (diacylglycerol O-acyltransferase 2)
- LIPA (lipase A, lysosomal acid type)
- LIPC (lipase C, hepatic type)
- LIPE (lipase E, hormone sensitive type)
- LIPF (lipase F, gastric type)
- LIPG (lipase G, endothelial type)
- LPL (lipoprotein lipase)
- MGLL (monoglyceride lipase)
- MOGAT1 (monoacylglycerol O-acyltransferase 1)
- MOGAT2 (monoacylglycerol O-acyltransferase 2)
- MOGAT3 (monoacylglycerol O-acyltransferase 3)
- MTTP (microsomal triglyceride transfer protein)
- P4HB (prolyl 4-hydroxylase subunit beta)
- PLB1 (phospholipase B1)
- PNLIP (pancreatic lipase)
- PNLIPRP1 (pancreatic lipase related protein 1)
- PNLIPRP2 (pancreatic lipase related protein 2 (gene/pseudogene))
- PNPLA3 (patatin like domain 3, 1-acylglycerol-3-phosphate O-acyltransferase)
- PNPLA4 (patatin like domain 4, phospholipase and triacylglycerol lipase)
- SLC27A1 (solute carrier family 27 member 1)
